Set: dock3
Species: Homo sapiens
Database: Harmonizome dataset GeneRIF Biological Term Annotations
Description: dedicator of cytokinesis 3. This gene is specifically expressed in the central nervous system (CNS). It encodes a member of the DOCK (dedicator of cytokinesis) family of guanine nucleotide exchange factors (GEFs). This protein, dedicator of cytokinesis 3 (DOCK3), is also known as modifier of cell adhesion (MOCA) and presenilin-binding protein (PBP). The DOCK3 and DOCK1, -2 and -4 share several conserved amino acids in their DHR-2 (DOCK homology region 2) domains that are required for GEF activity, and bind directly to WAVE proteins [Wiskott-Aldrich syndrome protein (WASP) family Verprolin-homologous proteins] via their DHR-1 domains. The DOCK3 induces axonal outgrowth in CNS by stimulating membrane recruitment of the WAVE complex and activating the small G protein Rac1. This gene is associated with an attention deficit hyperactivity disorder-like phenotype by a complex chromosomal rearrangement. [provided by RefSeq, Aug 2010] (NCBI Entrez Gene Database, 1795)
Set type: biological term
Association: gene-biological term associations from literature-supported statements describing functions of genes
Measurement: association by literature curation

Genes (3):
- RAC1 (Rac family small GTPase 1)
- DOCK3 (dedicator of cytokinesis 3)
- WASF1 (WASP family member 1)
